Organism: Homo sapiens
Source: Probes & Drugs

Targets (63):
- FLT1 (fms related receptor tyrosine kinase 1): biochemical pActivity 7.7
- IRAK4 (interleukin 1 receptor associated kinase 4): biochemical pActivity 6.0
- JAK3 (Janus kinase 3): biochemical pActivity 6.2
- PRKD3 (protein kinase D3): biochemical pActivity 5.3
- FYN (FYN proto-oncogene, Src family tyrosine kinase): biochemical pActivity 6.1
- JAK2 (Janus kinase 2): biochemical pActivity 6.7
- IRAK1 (interleukin 1 receptor associated kinase 1): biochemical pActivity 5.7
- CAMK1 (calcium/calmodulin dependent protein kinase I): biochemical pActivity 5.3
- PLK4 (polo like kinase 4): biochemical pActivity 6.4
- MAP4K2 (mitogen-activated protein kinase kinase kinase kinase 2): biochemical pActivity 5.8
- FRK (fyn related Src family tyrosine kinase): biochemical pActivity 5.8
- RPS6KA3 (ribosomal protein S6 kinase A3): biochemical pActivity 6.8
- FLT3 (fms related receptor tyrosine kinase 3): biochemical pActivity 8.3
- MAP4K4 (mitogen-activated protein kinase kinase kinase kinase 4): biochemical pActivity 6.7
- CLK2 (CDC like kinase 2): biochemical pActivity 6.4
- RET (ret proto-oncogene): biochemical pActivity 7.5
- STK17A (serine/threonine kinase 17a): biochemical pActivity 6.9
- CLK4 (CDC like kinase 4): biochemical pActivity 6.4
- AXL (AXL receptor tyrosine kinase): biochemical pActivity 7.4
- CHEK2 (checkpoint kinase 2): biochemical pActivity 7.1
- SGK2 (serum/glucocorticoid regulated kinase 2): biochemical pActivity 5.7
- NTRK1 (neurotrophic receptor tyrosine kinase 1): biochemical pActivity 6.6
- LCK (LCK proto-oncogene, Src family tyrosine kinase): biochemical pActivity 6.0
- NTRK3 (neurotrophic receptor tyrosine kinase 3): biochemical pActivity 7.7
- TYK2 (tyrosine kinase 2): biochemical pActivity 6.0
- CSNK1G3 (casein kinase 1 gamma 3): biochemical pActivity 5.4
- MARK3 (microtubule affinity regulating kinase 3): biochemical pActivity 5.7
- ROCK1 (Rho associated coiled-coil containing protein kinase 1): biochemical pActivity 5.3
- SRC (SRC proto-oncogene, non-receptor tyrosine kinase): biochemical pActivity 5.7
- CSNK1G2 (casein kinase 1 gamma 2): biochemical pActivity 5.7
- MARK2 (microtubule affinity regulating kinase 2): biochemical pActivity 5.8
- ITK (IL2 inducible T cell kinase): biochemical pActivity 6.4
- CAMK2D (calcium/calmodulin dependent protein kinase II delta): biochemical pActivity 6.2
- CAMK2B (calcium/calmodulin dependent protein kinase II beta): biochemical pActivity 5.2
- STK3 (serine/threonine kinase 3): biochemical pActivity 6.2
- FER (FER tyrosine kinase): biochemical pActivity 6.5
- FLT4 (fms related receptor tyrosine kinase 4): biochemical pActivity 6.5
- KDR (kinase insert domain receptor): biochemical pActivity 5.94
- FGFR1 (fibroblast growth factor receptor 1): biochemical pActivity 5.9
- RPS6KB1 (ribosomal protein S6 kinase B1): biochemical pActivity 6.9
- AURKB (aurora kinase B): biochemical pActivity 7.4
- ALK (ALK receptor tyrosine kinase): biochemical pActivity 6.7
- MAP4K5 (mitogen-activated protein kinase kinase kinase kinase 5): biochemical pActivity 6.3
- INSR (insulin receptor): biochemical pActivity 6.8
- LYN (LYN proto-oncogene, Src family tyrosine kinase): biochemical pActivity 6.3
- BRSK1 (BR serine/threonine kinase 1): biochemical pActivity 5.6
- AURKA (aurora kinase A): biochemical pActivity 6.3
- SYK (spleen associated tyrosine kinase): biochemical pActivity 6.1
- CAMK2G (calcium/calmodulin dependent protein kinase II gamma): biochemical pActivity 6.1
- PTK2B (protein tyrosine kinase 2 beta): biochemical pActivity 6.5
- BLK (BLK proto-oncogene, Src family tyrosine kinase): biochemical pActivity 7.0
- MINK1 (misshapen like kinase 1): biochemical pActivity 5.9
- CSNK1A1 (casein kinase 1 alpha 1): biochemical pActivity 5.7
- PKN2 (protein kinase N2): biochemical pActivity 5.9
- PDPK1 (3-phosphoinositide dependent protein kinase 1): biochemical pActivity 5.7
- PRKD2 (protein kinase D2): biochemical pActivity 5.3
- NTRK2 (neurotrophic receptor tyrosine kinase 2): biochemical pActivity 6.3
- PHKG2 (phosphorylase kinase catalytic subunit gamma 2): biochemical pActivity 6.0
- CSF1R (colony stimulating factor 1 receptor): biochemical pActivity 7.7
- FGFR3 (fibroblast growth factor receptor 3): biochemical pActivity 6.1
- CSNK1D (casein kinase 1 delta): biochemical pActivity 6.5
- PDGFRB (platelet derived growth factor receptor beta): biochemical pActivity 4.99
- SLK (STE20 like kinase): biochemical pActivity 5.8

Compound: SU5416
